Organism: Arabidopsis thaliana
Source: Gene Ontology annotations
Aspect: cellular component
Evidence codes: IBA biological aspect of ancestor; IDA direct assay; IEA electronic annotation; IPI physical interaction; ISS sequence or structural similarity; TAS traceable author statement

Genes annotated directly (10):
- TIF3H1 (translation initiation factor 3 subunit H1): located in, IDA PMID:23524850
- CSP41A (chloroplast stem-loop binding protein of 41 kDa): located in, ISS
- RS27A (ribosomal protein S27): located in, IEA; ISS PMID:9889204
- TOR (target of rapamycin): located in, IDA PMID:23524850
- NMT1 (myristoyl-CoA:protein N-myristoyltransferase): located in, IDA PMID:10734119
- CRB (chloroplast RNA binding protein): located in, IDA PMID:18398686
- SAC52 (Ribosomal protein L16p/L10e family protein): located in, IPI with ATL5 PMID:20516338; IEA
- SAG24 (senescence associated gene 24): located in, IPI with ATL5 PMID:20516338; IEA
- RPL10B (Ribosomal protein L16p/L10e family protein): located in, IPI with ATL5 PMID:20516338; IEA
- SSR16 (small subunit ribosomal protein 16): located in, TAS PMID:8811862; IEA

Genes annotated directly: located in, IEA (313):
AT1G01100, AT1G02830, AT1G04480, AT1G07070, AT1G07210, AT1G07830, AT1G08845, AT1G09590, AT1G09690, AT1G14205, AT1G15250, AT1G15810, AT1G15930, AT1G16740, AT1G18540, AT1G23410, AT1G24240, AT1G26880, AT1G27400, AT1G29070, AT1G29965, AT1G33120, AT1G33850, AT1G34030, AT1G41880,
AT1G48830, AT1G52300, AT1G52370, AT1G56045, AT1G57660, AT1G57860, AT1G58684, AT1G58983, AT1G59359, AT1G64510, AT1G64880, AT1G67430, AT1G70190, AT1G70600, AT1G74050, AT1G74060, AT1G74270, AT1G77750, AT1G80620, AT2G03130, AT2G04390, AT2G05220, AT2G07715, AT2G07725, AT2G09990,
AT2G16930, AT2G17360, AT2G18400, AT2G19730, AT2G19740, AT2G19750, AT2G20060, AT2G20450, AT2G25210, AT2G27710, AT2G27720, AT2G28815, AT2G32060, AT2G32220, AT2G33370, AT2G34210, AT2G34480, AT2G36160, AT2G36170, AT2G37190, AT2G37600, AT2G39390, AT2G39590, AT2G40205, AT2G40510,
AT2G40590, AT2G41840, AT2G43030, AT2G43310, AT2G43460, AT2G44065, AT2G45710, AT2G47570, AT3G01790, AT3G02080, AT3G02190, AT3G02560, AT3G04230, AT3G04840, AT3G04920, AT3G05560, AT3G06040, AT3G06320, AT3G06680, AT3G06700, AT3G08520, AT3G09500, AT3G09630, AT3G10090, AT3G10610,
AT3G10950, AT3G11120, AT3G11510, AT3G13120, AT3G13882, AT3G14600, AT3G16080, AT3G16780, AT3G17626, AT3G18760, AT3G18880, AT3G20230, AT3G22230, AT3G22450, AT3G23390, AT3G26360, AT3G28500, AT3G28900, AT3G43980, AT3G44010, AT3G44590, AT3G45020, AT3G45030, AT3G47370, AT3G48960,
AT3G49080, AT3G49910, AT3G51190, AT3G52580, AT3G53430, AT3G53740, AT3G53890, AT3G54210, AT3G55170, AT3G55750, AT3G56020, AT3G56340, AT3G57490, AT3G58700, AT3G59540, AT3G60245, AT3G60770, AT3G61111, AT4G00810, AT4G01310, AT4G02230, AT4G10450, AT4G11630, AT4G14320, AT4G15000,
AT4G16030, AT4G16720, AT4G17390, AT4G17560, AT4G18100, AT4G23620, AT4G25890, AT4G26230, AT4G27090, AT4G29390, AT4G29410, AT4G30800, AT4G31985, AT4G33865, AT4G34670, AT4G36130, AT4G36420, AT4G37660, AT4G39880, AT5G02450, AT5G02610, AT5G02870, AT5G03850, AT5G04800, AT5G07090,
AT5G09490, AT5G09500, AT5G09510, AT5G09770, AT5G11750, AT5G15220, AT5G15520, AT5G16130, AT5G18380, AT5G18790, AT5G20180, AT5G20290, AT5G23535, AT5G23900, AT5G24510, AT5G27330, AT5G27700, AT5G27770, AT5G27820, AT5G27850, AT5G28060, AT5G40040, AT5G43640, AT5G45590, AT5G45775,
AT5G46160, AT5G46420, AT5G46430, AT5G47190, AT5G47700, AT5G47930, AT5G51610, AT5G53070, AT5G56670, AT5G56710, AT5G56940, AT5G57290, AT5G58420, AT5G59240, AT5G59850, AT5G60670, AT5G61170, AT5G62300, AT5G63070, AT5G63300, AT5G64650, AT5G65220, AT5G66860, AT5G67510, ATL5,
BBC1, EMB1080, emb1129, emb2171, emb2184, EMB2296, emb2386, emb2394, EMB3010, EMB3105, EMB3113, EMB3137, GHS1, GTA2, HLL, MRPL11, NFD1, NFD3, P40, PFL, PGY2, PRPL11, PRPL28, PRPL35, PRPS20,
PSRP3/1, PSRP3/2, PSRP4, PSRP6, RFC3, RP1, RPL12-A, RPL12-B, RPL12-C, rpl14, RPL15, rpl16, RPL16A, RPL16B, RPL18, rpl2, rpl20, RPL21C, rpl22, rpl23, RPL23AA, RPL23AB, RPL24, RPL27, RPL27AB,
rpl33, RPL34, rpl36, RPL3B, RPL3P, RPL4, RPL5B, RPL9, RPS10, rps11, RPS11-BETA, RPS13A, RPS14, rps14, RPS15, rps15, RPS15A, rps15ab, RPS15AD, rps15ae, rps16, RPS17, rps18, RPS18C, RPS19,
rps19, RPS2, rps2, RPS28, RPS6, rps8, RPS9, RPSAb, UBQ1, UBQ5, UBQ6, URS00004DCBD3_3702, XW6

Genes annotated directly: is active in, IBA | located in, IEA (11):
- AT2G07675 (Ribosomal protein S12/S23 family protein)
- AT2G21290 (30S ribosomal protein S31)
- AT3G07110 (Ribosomal protein L13 family protein)
- AT3G09680 (Ribosomal protein S12/S23 family protein)
- AT3G24830 (Ribosomal protein L13 family protein)
- AT4G13170 (Ribosomal protein L13 family protein)
- AT5G02960 (Ribosomal protein S12/S23 family protein)
- AT5G48760 (Ribosomal protein L13 family protein)
- emb1473 (Ribosomal protein L13 family protein)
- rps12 (ribosomal protein S12)
- rps12-A

Genes annotated directly: is active in, IBA (4):
- rps7 (ribosomal protein S7)
- RPS5B (ribosomal protein 5B)
- RPS5A (ribosomal protein 5A)
- AT2G07696 (Ribosomal protein S7p/S5e family protein)

Further genes annotated to more specific terms (135):
- AT1G08360 (Ribosomal protein L1p/L10e family)
- AT1G09220 (Pentatricopeptide repeat (PPR) superfamily protein)
- AT1G11860 (Glycine cleavage T-protein family)
- AT1G12960 (Ribosomal protein L18e/L15 superfamily protein)
- AT1G25260 (Ribosomal protein L10 family protein)
- AT1G26740 (Ribosomal L32p protein family)
- AT1G36240 (Ribosomal protein L7Ae/L30e/S12e/Gadd45 family protein)
- AT1G53930 (Ubiquitin-like superfamily protein)
- AT1G53945 (polyubiquitin-like protein)
- AT1G53950 (ubiquitin-40S ribosomal S27a-like protein)
- AT1G53980 (Ubiquitin-like superfamily protein)
- AT1G69485 (Ribosomal L32p protein family)
- AT1G77940 (Ribosomal protein L7Ae/L30e/S12e/Gadd45 family protein)
- AT1G80750 (Ribosomal protein L30/L7 family protein)
- AT2G01250 (Ribosomal protein L30/L7 family protein)
- AT2G07734 (Alpha-L RNA-binding motif/Ribosomal protein S4 family protein)
- AT2G16360 (40S ribosomal protein S25)
- AT2G21580 (Ribosomal protein S25 family protein)
- AT2G27535 (ribosomal protein L10A family protein)
- AT2G31610 (Ribosomal protein S3 family protein)
- AT2G40010 (Ribosomal protein L10 family protein)
- AT2G42710 (Ribosomal protein L1p/L10e family)
- AT2G44120 (Ribosomal protein L30/L7 family protein)
- AT2G44860 (Ribosomal protein L24e family protein)
- AT2G47610 (Ribosomal protein L7Ae/L30e/S12e/Gadd45 family protein)
- AT3G01740 (Mitochondrial ribosomal protein L37)
- AT3G09200 (Ribosomal protein L10 family protein)
- AT3G09440 (Heat shock protein 70 (Hsp 70) family protein)
- AT3G11250 (Ribosomal protein L10 family protein)
- AT3G12390 (Nascent polypeptide-associated complex (NAC), alpha subunit family protein)
- AT3G13580 (Ribosomal protein L30/L7 family protein)
- AT3G14410 (Nucleotide/sugar transporter family protein)
- AT3G15200 (Tetratricopeptide repeat (TPR)-like superfamily protein)
- AT3G15590 (Tetratricopeptide repeat (TPR)-like superfamily protein)
- AT3G49460 (60S acidic ribosomal-like protein)
- AT3G53870 (Ribosomal protein S3 family protein)
- AT3G58390 (Eukaryotic release factor 1 (eRF1) family protein)
- AT3G62870 (Ribosomal protein L7Ae/L30e/S12e/Gadd45 family protein)
- AT4G05400 (copper ion binding protein)
- AT4G09012 (Mitochondrial ribosomal protein L27)
- AT4G21140 (copper ion-binding protein)
- AT4G21460 (Ribosomal protein S24/S35)
- AT4G25090 (Riboflavin synthase-like superfamily protein)
- AT4G25740 (RNA binding Plectin/S10 domain-containing protein)
- AT4G34555 (Ribosomal protein S25 family protein)
- AT4G39200 (Ribosomal protein S25 family protein)
- AT5G09340 (Ubiquitin family protein)
- AT5G14290 (Mitochondrial ribosomal protein L37)
- AT5G15200 (Ribosomal protein S4)
- AT5G15750 (Alpha-L RNA-binding motif/Ribosomal protein S4 family protein)
- AT5G22440 (Ribosomal protein L1p/L10e family)
- AT5G35530 (Ribosomal protein S3 family protein)
- AT5G39800 (Mitochondrial ribosomal protein L27)
- AT5G39850 (Ribosomal protein S4)
- AT5G40080 (Mitochondrial ribosomal protein L27)
- AT5G52650 (RNA binding Plectin/S10 domain-containing protein)
- AT5G55070 (Dihydrolipoamide succinyltransferase)
- AT5G55140 (ribosomal protein L30 family protein)
- AT5G64670 (Ribosomal protein L18e/L15 superfamily protein)
- ATARCA (Transducin/WD40 repeat-like superfamily protein)
- ATPQ (ATP synthase D chain)
- BGLU44 (B-S glucosidase 44)
- CAT1 (catalase 1)
- CAT2
- CAT3
- CBL2 (calcineurin B-like protein 2)
- CDC48 (cell division cycle 48)
- CPN60A (chaperonin-60alpha)
- CPN60B (chaperonin 60 beta)
- Cpn60beta2 (TCP-1/cpn60 chaperonin family protein)
- emb2726 (elongation factor Ts family protein)
- EMB3003 (2-oxoacid dehydrogenases acyltransferase family protein)
- EMB3126 (Ribosomal protein L1p/L10e family)
- EMB3129 (GTP-binding family protein)
- EMB3136 (Ribosomal protein L10 family protein)
- ESM1 (GDSL-like lipase/acylhydrolase superfamily protein)
- FBA1 (fructose-bisphosphate aldolase 1)
- GLN1.3 (glutamine synthetase 1.3)
- GOX1 (Aldolase-type TIM barrel family protein)
- GS2 (glutamine synthetase 2)
- GSR 1 (uncharacterized protein)
- GSR2 (uncharacterized protein)
- HSC70-1 (heat shock cognate protein 70-1)
- HSP60 (heat shock protein 60)
- KCS1 (3-ketoacyl-CoA synthase 1)
- LTA2 (2-oxoacid dehydrogenases acyltransferase family protein)
- MCCA (methylcrotonyl-CoA carboxylase alpha chain)
- MT1C (metallothionein 1C)
- NACA3 (nascent polypeptide-associated complex subunit alpha-like protein 3)
- PAA2
- PAB1
- PAC1 (20S proteasome alpha subunit C1)
- PAD1 (20S proteasome alpha subunit PAD1)
- PAE1 (20S proteasome alpha subunit E1)
- PAE2 (20S proteasome alpha subunit E2)
- PBG1 (20S proteasome beta subunit G1)
- PEL1 (Eukaryotic release factor 1 (eRF1) family protein)
- PGY1 (Ribosomal protein L1p/L10e family)
- PLDGAMMA2 (phospholipase D gamma 2)
- RACK1B_AT (receptor for activated C kinase 1B)
- rbcL (ribulose-1,5-bisphosphate carboxylase/oxygenase large subunit)
- RBCS1A (ribulose bisphosphate carboxylase small chain 1A)
- RBCS2B (Ribulose bisphosphate carboxylase (small chain) family protein)
- RBCS3B (Ribulose bisphosphate carboxylase (small chain) family protein)
- RGP1 (reversibly glycosylated polypeptide 1)
- RGP2 (reversibly glycosylated polypeptide 2)
- RLK902
- ROC4 (rotamase CYP 4)
- RPL24A (ribosomal protein L24)
- rpl32 (ribosomal protein L32)
- RPS10B (RNA binding Plectin/S10 domain-containing protein)
- rps3 (ribosomal protein S3)
- rps4 (ribosomal protein S4)
- RPS4 (Disease resistance protein (TIR-NBS-LRR class) family)
- RUB1 (uncharacterized protein)
- SHM1 (serine transhydroxymethyltransferase 1)
- STV1 (Ribosomal protein L24e family protein)
- TGG1 (thioglucoside glucohydrolase 1)
- TGG2 (glucoside glucohydrolase 2)
- TOM20-2 (translocase outer membrane 20-2)
- TOP6B (topoisomerase 6 subunit B)
- TPP2 (tripeptidyl peptidase ii)
- TRFL3 (TRF-like 3)
- TUF (vacuolar ATP synthase subunit E1)
- UBQ11 (ubiquitin 11)
- UBQ12 (ubiquitin 12)
- UBQ13 (ubiquitin 13)
- UBQ14 (Ubiquitin family protein)
- UBQ3 (polyubiquitin 3)
- UBQ4 (ubiquitin 4)
- UBQ7 (ubiquitin 7)
- UBQ8 (ubiquitin 8)
- UBQ9 (ubiquitin 9)
- VSP2 (vegetative storage protein 2)
- ZFP6 (zinc finger protein 6)

GO term: ribosome
An intracellular organelle, about 200 A in diameter, consisting of RNA and protein. It is the site of protein biosynthesis resulting from translation of messenger RNA (mRNA). It consists of two subunits, one large and one small, each containing only protein and RNA. Both the ribosome and its subunits are characterized by their sedimentation coefficients, expressed in Svedberg units (symbol: S). Hence, the prokaryotic ribosome (70S) comprises a large (50S) subunit and a small (30S) subunit, while the eukaryotic ribosome (80S) comprises a large (60S) subunit and a small (40S) subunit. Two sites on the ribosomal large subunit are involved in translation, namely the aminoacyl site (A site) and peptidyl site (P site). Ribosomes from prokaryotes, eukaryotes, mitochondria, and chloroplasts have characteristically distinct ribosomal proteins.
Identifier: GO:0005840
Parent terms: is a intracellular membraneless organelle
Child terms with annotated genes: organellar ribosome (44); cytosolic ribosome (328); ribosomal subunit (318)
